Gene set: MP_DECREASED_INHIBITORY_POSTSYNAPTIC_CURRENT_FREQUENCY
Species: Mus musculus
Database: MSigDB 2026.2.Mm, Mammalian Phenotype Ontology
Description: decrease in the number of occurrences of inhibitory postsynaptic currents per unit time
Exact source: MP:0031752

Members (7):
Cspg5, Bex3, Doc2b, Bdnf, Dcx, Dlx6os1, Fgf13
